# Low phospholipid-associated cholelithiasis ORPHA:69663

Organism: Homo sapiens
Source: Enrichr library Orphanet Augmented 2021
Set type: genes associated with a disease
Resource: http://www.orphadata.org/

Genes (101):
CD163 MS4A1 PFKFB1 A2M CD180 PIK3AP1 SERPINA7 C2 IRF8 C8A MPEG1 ABCB1 APOC3 FCER2 ARG1 KMO ABCG8 HAAO LILRB2 ASGR2 SLC17A1 UGT2B4 UGT2B27P CRP HAO1
AFM BTK BLNK CD1D ACOT12 APCS HP CD36 ITIH2 FCGR2C ORM1 C8B KNG1 NAPSB CFHR2 TPPP2 CD19 CYBB F13B ENPP7 F9 LRRK2 ITIH1 SLC17A2 FCRLA
CMKLR1 TMEM176B XPNPEP2 CYP7A1 ALB ITIH4 CLEC10A RUBCNL F2 MS4A14 MBL2 FMO5 SLC2A2 PLG LY86 C3P1 HAO2 GC AQP9 CD1C SERPINC1 TMEM176A SERPINA4 FTOP1 SLC25A47
CFHR5 C5 HJV PRODH2 CPN1 G6PC1 DPYS CPB2 APOA5 APOA2 SERPINA11 FCGR2B ABCB4 CYP2C8 FOLR2 ITIH3 APOB SLC22A7 ORM2 CYP3A4 OXER1 ACSM5 AGXT2 UGT2B10 F11
WDFY4
